microRNA set: anterograde axonal transport (GO:0008089)
Species: Mus musculus
Database: miEAA, GO Annotations indirect mature

microRNAs (88):
mmu-let-7b-5p mmu-miR-10a-5p mmu-miR-10b-5p mmu-miR-1192 mmu-miR-1195 mmu-miR-1199-5p mmu-miR-124-3p mmu-miR-125a-3p mmu-miR-136-5p mmu-miR-149-5p mmu-miR-15a-5p mmu-miR-17-5p mmu-miR-181a-5p mmu-miR-1843a-5p mmu-miR-185-5p mmu-miR-18a-5p mmu-miR-18b-5p mmu-miR-1943-5p mmu-miR-1946b mmu-miR-1955-5p mmu-miR-1958 mmu-miR-19b-3p mmu-miR-216a-5p mmu-miR-223-3p mmu-miR-24-3p
mmu-miR-26a-5p mmu-miR-290a-5p mmu-miR-292a-5p mmu-miR-297a-5p mmu-miR-297b-3p mmu-miR-3062-5p mmu-miR-3082-5p mmu-miR-3089-5p mmu-miR-3090-3p mmu-miR-3097-3p mmu-miR-30e-5p mmu-miR-3100-5p mmu-miR-324-3p mmu-miR-329-3p mmu-miR-335-3p mmu-miR-339-5p mmu-miR-340-5p mmu-miR-3473a mmu-miR-34a-5p mmu-miR-34b-5p mmu-miR-34c-5p mmu-miR-362-3p mmu-miR-362-5p mmu-miR-369-3p mmu-miR-374b-5p
mmu-miR-425-5p mmu-miR-449a-5p mmu-miR-449b mmu-miR-449c-5p mmu-miR-450b-3p mmu-miR-466a-3p mmu-miR-466d-3p mmu-miR-466d-5p mmu-miR-466e-3p mmu-miR-466f-3p mmu-miR-466i-3p mmu-miR-466i-5p mmu-miR-466k mmu-miR-466l-5p mmu-miR-466m-3p mmu-miR-466n-3p mmu-miR-466o-3p mmu-miR-466q mmu-miR-467f mmu-miR-467g mmu-miR-495-3p mmu-miR-504-5p mmu-miR-5135 mmu-miR-546 mmu-miR-653-5p
mmu-miR-665-3p mmu-miR-669c-3p mmu-miR-669f-3p mmu-miR-669m-3p mmu-miR-706 mmu-miR-709 mmu-miR-717 mmu-miR-741-3p mmu-miR-758-3p mmu-miR-7b-5p mmu-miR-804 mmu-miR-882 mmu-miR-9-5p
